Peritoneal Neoplasms
Homo sapiens, miEAA, HMDD precursor

microRNAs (5):
hsa-mir-223, hsa-mir-21, hsa-mir-483, hsa-mir-186, hsa-mir-222
